# muscular dystrophy-dystroglycanopathy, type A

Organism: Homo sapiens
Source: GenCC gene-disease validity submissions

Genes (14):
- POMK (protein O-mannose kinase): supportive (autosomal recessive, Orphanet) PMID:23519211
- POMGNT1 (protein O-linked mannose N-acetylglucosaminyltransferase 1 (beta 1,2-)): supportive (autosomal recessive, Orphanet) PMID:19299310
- FKRP (fukutin related protein): supportive (autosomal recessive, Orphanet) PMID:20236121
- RXYLT1 (ribitol xylosyltransferase 1): supportive (autosomal recessive, Orphanet) PMID:23217329 PMID:23519211
- LARGE1 (LARGE xylosyl- and glucuronyltransferase 1): supportive (autosomal recessive, Orphanet) PMID:19299310 PMID:21727005
- FKTN (fukutin): supportive (autosomal recessive, Orphanet) PMID:17878207 PMID:18177472
- CRPPA (CDP-L-ribitol pyrophosphorylase A): supportive (autosomal recessive, Orphanet) PMID:22522420
- POMT2 (protein O-mannosyltransferase 2): supportive (autosomal recessive, Orphanet) PMID:19880378
- DAG1 (dystroglycan 1): supportive (autosomal recessive, Orphanet) PMID:25934851
- POMGNT2 (protein O-linked mannose N-acetylglucosaminyltransferase 2 (beta 1,4-)): supportive (autosomal recessive, Orphanet) PMID:22958903
- B3GALNT2 (beta-1,3-N-acetylgalactosaminyltransferase 2): supportive (autosomal recessive, Orphanet) PMID:23453667
- POMT1 (protein O-mannosyltransferase 1): supportive (autosomal recessive, Orphanet) PMID:19880378
- B4GAT1 (beta-1,4-glucuronyltransferase 1): supportive (autosomal recessive, Orphanet) PMID:23359570
- COL4A1 (collagen type IV alpha 1 chain): supportive (autosomal recessive, Orphanet) PMID:21625620

Identifier: MONDO:0000171
